Cilium Assembly
Homo sapiens, Harmonizome dataset Reactome Pathways 2024

The assembly of a cilium, a specialized eukaryotic organelle that consists of a filiform extrusion of the cell surface. Each cilium is bounded by an extrusion of the cytoplasmic membrane, and contains a regular longitudinal array of microtubules, anchored basally in a centriole. (Gene Ontology, GO_0042384)

Link: https://reactome.org/PathwayBrowser/#/R-HSA-5617833
Set type: pathway
Association: protein-pathway associations from curated pathways
Measurement: association by literature curation

Genes (200):
ACTR1A, AHI1, AKAP9, ALMS1, ARF4, ARL13B, ARL3, ARL6, ASAP1, ATAT1, B9D1, B9D2, BBIP1, BBS1, BBS10, BBS12, BBS2, BBS4, BBS5, BBS7, BBS9, C2CD3, CC2D2A, CCP110, CCT2,
CCT3, CCT4, CCT5, CCT8, CDK1, CDK5RAP2, CEP131, CEP135, CEP152, CEP162, CEP164, CEP192, CEP250, CEP290, CEP41, CEP43, CEP57, CEP63, CEP70, CEP72, CEP76, CEP78, CEP83, CEP89, CEP97,
CETN2, CKAP5, CLASP1, CNGA2, CNGA4, CNGB1, CNTRL, CPAP, CSNK1D, CSNK1E, CYS1, DCTN1, DCTN2, DCTN3, DYNC1H1, DYNC1I2, DYNC2H1, DYNC2I1, DYNC2I2, DYNC2LI1, DYNLL1, DYNLL2, DYNLRB1, DYNLRB2, DYNLT2,
DYNLT2B, DYNLT5, EXOC1, EXOC2, EXOC3, EXOC4, EXOC5, EXOC6, EXOC7, EXOC8, FBF1, GBF1, HAUS1, HAUS2, HAUS3, HAUS4, HAUS5, HAUS6, HAUS7, HAUS8, HDAC6, HSP90AA1, IFT122, IFT140, IFT172,
IFT20, IFT22, IFT25, IFT27, IFT38, IFT43, IFT46, IFT52, IFT54, IFT56, IFT57, IFT70A, IFT70B, IFT74, IFT80, IFT81, IFT88, INPP5E, IQCB1, KIF17, KIF24, KIF3A, KIF3B, KIF3C, KIFAP3,
LZTFL1, MAPRE1, MARK4, MCHR1, MKKS, MKS1, NDE1, NEDD1, NEK2, NINL, NPHP1, NPHP3, NPHP4, ODF2, OFD1, PAFAH1B1, PCM1, PCNT, PDE6D, PKD1, PKD2, PLK1, PLK4, PPP2R1A, PRKACA,
PRKAR2B, RAB11A, RAB11FIP3, RAB3IP, RAB8A, RHO, RP2, RPGRIP1L, SCLT1, SDCCAG8, SEPTIN2, SFI1, SMO, SSNA1, SSTR3, TCP1, TCTN1, TCTN2, TCTN3, TMEM216, TMEM67, TNPO1, TRIP11, TTBK2, TTC21B,
TTC8, TUBA1A, TUBA1B, TUBA1C, TUBA3C, TUBA3E, TUBA4A, TUBA8, TUBAL3, TUBB, TUBB1, TUBB2A, TUBB2B, TUBB3, TUBB4A, TUBB4B, TUBB6, TUBB8, TUBB8B, TUBG1, UNC119B, WDR19, WDR35, YWHAE, YWHAG
